Gene list: MP_ABNORMAL_VISUAL_EVOKED_POTENTIAL
Species: Mus musculus
Database: MSigDB 2026.2.Mm, Mammalian Phenotype Ontology
Description: anomaly in the electroencephalographic pattern recorded from the occipital area generated in response to retinal stimulation such as flashing lights or inverting a contrasting image; may be used to evaluate optic nerve damage or visual perception
Exact source: MP:0010748

Members (17):
Tenm2, Tulp1, Olfm2, Hapln2, Cdkl5, Adnp, Cldn11, Cacna1f, Foxg1, Crx, Aipl1, Optn, Enkd1, Cntnap1, Opa1, Nyx, Csf1
